Gene list: GOBP_NEGATIVE_REGULATION_OF_SODIUM_ION_TRANSPORT
Species: Homo sapiens
Database: MSigDB 2026.2.Hs, GO biological process
Description: negative regulation of sodium ion transport
Exact source: GO:0010766

Members (14):
- COMMD1 (copper metabolism domain containing 1)
- MIR192 (microRNA 192)
- NEDD4L (NEDD4 like E3 ubiquitin protein ligase)
- PRKCE (protein kinase C epsilon)
- MIR24-1 (microRNA 24-1)
- OSR1 (odd-skipped related transcription factor 1)
- CAMK2D (calcium/calmodulin dependent protein kinase II delta)
- AGT (angiotensinogen)
- WNK4 (WNK lysine deficient protein kinase 4)
- MIR448 (microRNA 448)
- NEDD4 (NEDD4 E3 ubiquitin protein ligase)
- PCSK9 (proprotein convertase subtilisin/kexin type 9)
- STK39 (serine/threonine kinase 39)
- WNK1 (WNK lysine deficient protein kinase 1)
